Organism: Homo sapiens
Source: Enrichr library Rummagene kinases
Set type: gene sets mined from supplementary tables of open-access papers
Resource: https://rummagene.com/

Genes (1810):
KARS1 AHSA1 PGAM4 RBM26 CYFIP1 YTHDF3 TNKS RPL19 NUP98 PPP5C WDR44 GLS SUMF2 ADI1 XPO1 RPS28 DDX24 HMGCS1 DNTTIP2 NMT1 FAF1 IPO11 YTHDC1 SMC1A EIF3M
PUF60 HEBP1 CHTOP GOT1 CDK5RAP2 AKAP11 PPP2R5D SYNCRIP SMNDC1 GPHN TBK1 PDCD4 KATNA1 EML4 SDHA MCM7 DHX29 NOP56 SMCHD1 TOP2A BCAR1 TOP1 STAU2 MAP4 RNF214
IDH1 PGRMC1 TOM1 PGM1 ATP1B3 ATP5F1A FERMT2 TRMT1L TOMM34 UBE2Z ENO1 ALG5 EIF5 BRD1 SUPT16H DNAJB11 GBF1 LMNB2 RBFA IRF2BPL TPBG MRTO4 ERLIN1 DNAAF10 DNAJC6
BLVRA WIPF2 CHAF1B EIF3J MRPL46 SF1 FBXL18 GDI2 SPTLC1 VTA1 MORF4L1 MCL1 EIF3G PRMT5 RBM5 ACTA1 RANGAP1 RPS6KA3 STARD7 GRHPR SNRPD3 DOHH HMGB2 BZW1 PSMD6
GSTP1 ZFR CCT4 RPL3 GMEB2 TTC27 SDAD1 FUNDC2 DDX50 ATP5MK ENAH RNF113A PRKCSH PRP4K AIFM1 RPS12 MACF1 PIN1 CISD1 PSMD4 VAMP3 RELCH HSPD1 NCDN PCNT
GSTM2 LUC7L3 ABCF2-H2BK1 PREPL BTAF1 SRRM1 PRPS2 IRF2BP1 ECD MTERF1 CSNK2B RAB5C CAND1 CDKN2A PTPRF CRABP2 AURKB BOD1 SF3A2 ORC4 FKBP1A TIMM13 GOSR1 HNRNPR DMBX1
ACBD3 UBAC2 CPSF6 SNRPE CEP85 NSF FAF2 EEF1D GNL1 G6PD MRPL24 SON HNRNPA1 NOP58 COL18A1 LRPPRC DIS3 LONP1 LTA4H NUP58 PALM2AKAP2 CEP170 BSG OSBPL9 GSN
ARMC1 TIMM23 RAB11FIP1 HNRNPH2 GPATCH4 CHD2 AP2A2 SLC31A1 DDB1 ANLN AP2B1 CCNY UBTF DACH1 PRRC1 AKR7A2 PRKAA2 B4GAT1 SMC2 DYNC1H1 DSTN BAX PML DYNLRB1 TCERG1
DNTTIP1 TUBB PSMD10 CCDC86 PLIN2 TSEN34 PSMA1 AGPAT3 RAC1 YWHAH RPLP0P6 DNM2 SLC25A24 CDCA7L LIG1 DEK ERCC6L GSTK1 CCDC85C ERP29 ANP32B SRRT ATP6V0A1 TIMM23B MAT2A
COQ8A CEP97 CYFIP2 NAPA CHD1 TXNRD1 CDK11B EXOC2 IPO5 MTX1 UTP18 LMAN2 NCKAP1 MAPK3 FARS2 UBAP1 CHAF1A ARHGAP17 RACK1 RUVBL2 DAZAP1 TPD52L2 EFTUD2 GMPPB XRCC6
RPUSD2 PPP1R15A DNAJC2 S100A11 DNAJB4 CEP350 CSNK2A3 HSPA9 KIF22 BRD2 SIN3A ARHGEF2 TAOK2 CTTN PMPCA ELF2 SBDS BUB1 GEMIN7 HAX1 KCTD12 ARFGAP1 PYGL TMF1 ACTG1
NOB1 RPS27L ACSL3 XPC RAD21 GAPVD1 TUBB3 SLC2A1 SHQ1 KIF11 PAK2 SF3A1 H2AZ2 DCP1A APP NRBF2 PDIA4 ACTA2 CHORDC1 SENP3 CPNE8 NUP205 DDX27 TIA1 CHD8
DDTL SRP54 PSMC3 ARL6IP5 SMARCA4 WDR33 DHX38 MYL6 EIF2S2 STAT3 HACL2 CS ARF1 HSP90AA4P PM20D2 LAP3 ALDOA MKI67 COPB2 KIDINS220 NDUFB8 GHITM PDHA1 YBX3 MIF
ELAVL1 MCM3 GANAB MAP1LC3B KIFC1 NUP155 PACSIN2 DHX9 USP7 TK1 LRRC1 MAD1L1 MTMR14 SRPRB GSPT1 BCAP31 PPP1R7 EIF4A1 ZNF622 CWC27 REEP3 TMEM263 SRSF11 SNX2 CPSF2
MACROH2A2 RACGAP1 MYL12A PRMT1 MAPRE1 CTSD CA2 KANSL2 PEA15 TAGLN2 HMGB3 NCAPD3 MOV10 CSNK1A1 NARS1 DDX46 GET3 HNRNPU CBR1 RPL10A NUP93 H2BC5 PSMD3 PABPC1 ATP6V1H
PSMF1 SEC24B SF3A3 PLAA EIF5AL1 GDI1 ARPC3 RCC1 TOP2B SNRPB REEP5 PATL1 CTNNA1 AKAP8L MED24 GOLPH3 NDUFA10 FXR1 AHCY SNRPB2 NUMA1 VPS4B MYBBP1A FOXC1 SMARCB1
PBDC1 ARL6IP1 RBM7 SF3B3 LYPLA2 XRN2 RAB1C BTF3 PPP2R2D NUP210 SSR4 FUS MED25 NIBAN2 PPP6R1 IMPDH2 STUB1 SNRPC PRRC2C IGF2BP1 SCD PRKAR1A IARS2 CTBP2 EIF4G2
TUBA1A CYB5R3 RPL18A ADPGK DHX15 GIGYF2 RBM12 PSMC1 EXOSC1 MANF KPNB1 SACM1L BCL9 UBALD1 SND1 GOLGA4 GTF2B G3BP2 CHTF8 CDK1 ACIN1 GALK1 DDX18 RPS21 ARF4
ASPH CENPF CLIC4 ARL6IP4 MAP1B DHX30 GLYR1 CDC40 STEEP1 RPS10 ATP6V1E1 CWC15 APMAP PCM1 EP300 TPR AK6 PRPF31 TOMM70 DOCK7 SNW1 SAE1 CTBP1 HDHD3 CAMK2G
HDDC3 HADH SETD1A AKR7L PSMC4 ACTN1 ARL1 GPI ACOT1 RBM14 PSMD7 AAR2 UCHL5 KIF2A LIN7C RPL5 THOC1 NIPSNAP2 EIF3CL ACTR1A SDF2L1 KIF23 ARHGEF1 PPP4R3A MYH9
ATL2 RAB6D MON2 SMARCC1 LUC7L2 WRAP53 CBLL2 CLASP2 KCTD9 MOGS SEC23B SUPT6H ZNF326 RPL21 SLC7A1 PCYOX1 RNF103-CHMP3 DLST GTF2F2 ZC3H13 CAPZB OSBPL8 RBMX RRP7A DNAJB5
CD99L2 ACTN4 RPS7 IGBP1 EIF5A2 AK2 LAMB1 SLU7 TACC3 PITPNB HLTF SERBP1 CTPS1 CLPB TRIM28 PPP1R10 DDX23 GRWD1 ZPR1 FEN1 AIMP2 RPL24 RPL12 CDK19 NME1-NME2
SIRPG GATAD2A SPTBN1 HNRNPCL2 IPO9 PSMB2 GRSF1 ALDH7A1 PDXK MTCH1 ZMYM4 PHF3 ESS2 KDM3B CTSL LZIC GSKIP CBX3 MTA1 LMNA EIF4H CD2BP2 VAMP7 TCAF1 GABPA
SRSF1 HSPA8 APPL1 H1-2 GAPDH CFAP36 GAREM1 ZNF24 ZC3H7A HSP90AB1 RPLP0 NDUFA12 QKI MTDH MTR CDK2 COPE EIF5A KTN1 ATP6V1B1 EIF2AK2 UGGT1 TP53BP2 ARFIP1 NUP62
PARK7 SDF4 SNX5 ESD POLDIP3 DDX1 TFAM UNC45A LTV1 IRGQ KIF2C CNN2 TSLIG3B PUDP SRP68 SLC35B2 TXLNA N4BP1 AASDHPPT NONO PHACTR4 RNPS1 DDX19A ACAD9 HNRNPA1L2
DDX20 CIAO1 CUL2 MRPL45 AP1G1 CALU ATP5F1B RAB2B PTPN11 H2BC13 SHMT2 OAT RAF1 NLGN2 RPL32 ATG13 NKRF PPIA NASP SCYL2 SMG5 CUL3 NUCLEOLIN MCM6 DCXR
IK GORASP2 NEK9 LRRC47 SH3GLB1 TVP23C ARHGAP12 NUMB ATIC IPO7 COX4I1 ZCCHC8 POLR3E AATF HSPA13 NOTCH1 RPS19 AMOT PPAN NAT10 IGBP1C NUDC LARP1 CTSV PRPF18
ARHGDIA NOLC1 LDHB MLF1 EIF4G1 HMGB1 RTCB BICD2 TCP1 XRCC5 EMC1 AGFG1 BCAS2 ETF1 SUN2 MARK2 RRP1B SLC25A4 SLC12A2 TATDN1 PLK1 PITRM1 ANKRD17 UQCRC2 EPHB2
PREP BMS1 LRRC57 TUBGCP2 UBE2S CAMK2B SAP30BP YLPM1 ERO1A PDS5B RAB2A YTHDF2 PRKCD FADD TFIP11 UBXN7 MCM4 CCT2 EIF3C LSM7 ATP5PF PSMB7 SH3PXD2B GINS2 SRP9
MRPL51 PHAX CBX1 POR EIF4ENIF1 RPL13 LLPH PRPF19 ECPAS CFL1 TMEM9 TAF5L NAA15 CCNA2 RBM25 MATR3 CADM1 PNPO DYNC1I2 PI4KB NAT14 CSNK2A1 RTCA ASAH1 PBX1
BTF3L4 API5 RBM3 PSME1 ADRM1 FH UBE2G2 HSPA4 USP9X RAB6A ACOT7 EXOSC10 SNRNP200 MBD3 ACLY TOMM40 HNRNPC AK1 CNOT8 CASK HSP90AA1 UBAP2L EPB41L1 TRMT1 TXLNG
UHRF1 CEBPZ EIF2S3B NCOA5 H2BC18 RBM4B HADHB SNRNP27 PTPN13 HDAC2 TSFM PRKCI TIGAR MAP1LC3B2 NOP2 NELFE H2BC26 HNRNPH3 IFI30 CHD4 MTREX TELO2 SRP14 GNA13 DBR1
MTG1 DPH2 ACAT2 HYOU1 AGXT2 SAMD4B GART MTA2 COPA PTK7 ALDH18A1 RPL17 CLIC3 GOSR2 H2AC20 AMBRA1 NCAPD2 ST13P4 PPP1R8 GGH ARMCX3 RAB7A OSBP RPL11 DMAP1
TALDO1 GON7 DNAJC7 HSD17B10 AHNAK STK3 WDR48 FTSJ3 ANKS1A GTF2F1 CACYBP FBL TARS1 ARCN1 GSTZ1 HSF1 ANAPC1 ANGEL2 DNAJC13 ATXN2L WNK1 PCID2 TSR1 AAMP SAV1
ACTG2 CHMP3 EIF3L TSR2 PRPS1 GTF2I ATP6V1B2 TVP23B BAIAP2L1 EIF3I ACTR3 RPA2 ERC1 SLC25A5 VAPA NMD3 ILF3 PXDN ATAD3A PSMC2 BOD1L2 MIX23 SHPK WASF1 SERPINB6
RDX FBXL12 COQ8B DIMT1 COPS7B H2BC11 COQ5 RPS25 NUP133 VAMP2 PRRC2A TAX1BP1 DDX17 CAP1 SCAMP1 STMN1 NRDC HPRT1 EIF2A ZNF638 BCLAF1 AAGAB THRAP3 SACK1D PNMA8A
H2BC1 SEC61B HADHA CARS2 FTH1 BCKDK NCKIPSD CDCA2 RIF1 STIP1 PRPF6 DDX56 INTS5 PRDX5 NCBP1 PCMT1 COPS2 NUP54 TRAP1 PSPH EIF3F HECTD1 HNRNPF TRIM24 SUPT5H
RPS15A EXOSC6 DARS1 MRFAP1 IMMT TSC2 UBA2 MAP1S NAP1L4 MAEA PTOV1 ATF2 UBQLN2 TTK TSSC4 ATG4B PHB2 MTOR LRCH2 MSI1 PIN4 TMPO NUP107 SREK1 ZNF318
CCT3 USP15 ERP44 VBP1 BRD7 CARS1 TUBG2 CNOT9 SNRNP70 UBQLN1 EPB41 HNRNPCL1 GTF3C2 SLAIN1 RPS16 SCP2 AGL POLD1 SMARCC2 MAP2K3 SUMO2 CNOT11 CHERP EEF1A1 COPB1
AP2M1 GSS PDLIM1 BYSL PI4K2A RAB3GAP1 LMNB1 MRPL11 NECTIN2 MFAP1 EIF2S3 EHD1 DCTN1 GLUL OGA NOL6 GNAI3 NOSIP UFD1 UPF1 ZC3H14 SHC1 PPP4R2 ANXA11 YBX1
LSG1 PSMC5 UBR5 RTRAF NAP1L1 XXYLT1 KIF5A RPL23 CCT5 GLA PRC1 EMC3 LARP4 MGA DNAJB6 CCDC127 CAMK2D MACROH2A1 RHEB PTBP1 USO1 CHMP4B ADAR HIRIP3 TMEM43
PCBP2 HM13 BANF1 TMEM209 HNRNPUL1 SUN1 BID CACUL1 ALYREF MSN PDLIM5 HP1BP3 RPL15 LETM1 TPT1 PSMB1 PPM1B RPS14 RPL36 IQGAP1 GLO1 PSAP DNAJA1 NUTF2 ZNF689
TLN1 MPP1 KLC2 PPP4R3B PSMA7 EZR CSTF2 DNAJB1 RPS9 SCFD1 PRKAR2A NFU1 RPL13A NUP153 HINT1 LONP2 WASHC5 CLPTM1 SPCS1 PBX2 EIF3H E2F8 UBR4 ECH1 NDUFS8
PSMA2 CSTF3 PSMA3 COMMD8 PWWP2A MPV17 CNOT2 EIF3A POP7 DLAT U2AF2 HSD17B12 CLPX DDX3X PTP4A1 GIPC1 SERPINH1 BTBD9 CLASP1 ARFIP2 YWHAB RBBP7 MED18 EBNA1BP2 RAB35
PGLS TFG TAF15 RMND5A UBE2NL HDHD5 BUB3 TERF2 TMED10 APLP2 FASTKD4 MRM3 EFNB2 WIZ DBI BANP BTN2A2 VIM TARDBP COPS9 SMC3 PPIB MDH1 NSFL1C SRRM2
CSE1L CCT8 TBL2 STX12 STAT1 CREBBP RBM4 NUCB1 POLR3D RNF114 CLTC UTP4 DCP2 PDCD6 ASNS SSB DDX54 RRS1 PSMD12 WIPI2 CDC42EP1 SPTBN2 CAPNS1 TPT1P8 GNS
EPB41L2 GMPS ATP5F1C SAR1A MLF2 VCL PSMD14 DBN1 TUBG1 CMPK1 KIF4A NME2P1 FARSA SRSF2 PHPT1 TIMMDC1 PDCD10 JUN CTDNEP1 BZW2 PFDN5 NDRG1 CKS2 CCDC117 RFC1
STXBP3 ZNF598 CBLL1 PABPC3 SQSTM1 RCN2 YARS1 LRRC41 MAGED1 NME2 PRKRA MCTS1 PHIP MIA3 CUX1 HEATR1 PCYT1A PPA2 CDC37 FUNDC1 ZMPSTE24 CBFB MAP3K7 NCAPH VPS37B
HNRNPAB HSPA4L CAPZA1 NFYA ELOC CCT7 ATAD3B PAFAH1B3 BAG4 JAK1 YKT6 PSMA5 RAB12 RPS6KA1 OSBPL11 UBE2V2 ACTC1 TMX3 CDK9 HNRNPL KPNA2 GATB STAG1 WDR43 PSMC6
WARS1 DDX42 MAPK14 PPIE CIAO2B ADNP RSRC2 CCNB1 SNAP47 PDE12 TRRAP CRKL GOT2 HIP1R DNMT1 YWHAG PPP6C UNC5B GTPBP1 RAB4A CDC42EP3 EMC7 SMARCA1 EDEM3 SH3GL1
ATP5MF PNP MSH3 GTF3C4 PUS1 USP5 CELF1 TST G3BP1 ABT1 HMGN5 PKM FLNA EEF2 TLE3 HDLBP OCIAD1 PPIL1 MPST PIP5K1A ACOT2 DNAJA3 WTAP ATL3 SEPHS1
ST13 RAD23B EIF3E CLNS1A EWSR1 NUDCD3 ZC3H11A PEX14 AARS1 PSMB5 OSBP2 PIK3R1 PLEKHH1 DBT BTN2A3P CHMP4BP1 PIK3R3 CCDC47 PARP1 TIPRL TRA2A ILF2 RBM22 KIF1A ESYT2
ABRACL PELO PHF8 EIF4A3 PSMD1 GNAL PXN SLK SRSF7 PSMD13 CDC5L SLC4A1AP AKR7A3 NUDCD1 STK26 PUM1 MAP3K4 YWHAZ RTKN TUBB2B COX6A1 HUWE1 SSU72 FYTTD1 ZYG11B
CIRBP QRSL1 DIABLO RANBP2 SLC18A3 KHDRBS1 AP3B1 SCRN1 TUBA1B NAA16 RNPEP LIN9 FUBP3 EPRS1 CAPZA2 EIF3B KLC1 RTF1 ERH NPM1 ASS1 DSG2 MED20 EIF2S1 ADK
UPF2 ERLIN2 ACAT1 OLA1 PEX19 ANXA5 HSD17B11 TOP3B GALNT2 ACTR2 GPKOW IPO4 VCP PPAN-P2RY11 ECE1 ARPC2 GNL3 DDX39B PPA1 EXOC7 XPO5 PABPC4 MDH2 PLCB3 LRRFIP1
HSPB1 NKAP IDH3G HSP90B1 GBE1 GAA FXR2 PLS3 TMTC3 COPS5 CKAP5 UBFD1 PSIP1 MYLK3 EIF2B4 RPL35A ATP6AP1 PTBP2 ABCE1 FKBP1C RER1 HTATSF1 DDX6 RPS3A WBP4
UGDH MYH8 ALDH1B1 PSAT1 CLGN DNM1L LDHA ADSL SEC22B MTHFS ACYP1 IDH3B CHMP5 IDH3A PEF1 CSDE1 GLOD4 MTHFD1 GMNN PRPF3 GCN1 REPS1 AARS2 PEBP1 RCC2
PIAS4 RAB1A SPAG9 CFL2 SURF4 DUT STK38 ESF1 DIDO1 BCOR TIAL1 PCNA METTL16 SSBP1 MECP2 UBE2I NELFA ABCF3 TSNAX RALB CHCHD6 TIMM10 RANBP1 GTPBP4 ZKSCAN8
SF3B1 USP11 TJP1 CANX CUL1 XPA MORC3 MRPS6 SPTAN1 NOP14 RPS18 RHOA HDGF PHGDH PDHB RBM14-RBM4 PDIA3 SEC23A POMK KCMF1 SF3B2 VAT1 MRFAP1L1 DERPC TOX4
IP6K1 TRIM33 MRTFB SPCS2 ISOC2 TSPYL6 SWAP70 HSPBP1 VPS35 CCDC51 ABHD5 PDCD6IP FKBP5 NDUFA9 SAFB2 GOLPH3L LMAN1 NXF1 COQ9 VDAC1 SCAND1 MRPL49 POLE PCBP1 DNMBP
SARNP JUP MYO6 HSP90B2P STK10 TOR1AIP1 HMOX2 BCL10 AVL9 SF3B6 SREBF2 CTNND1 DDT TVP23C-CDRT4 HAT1 COMMD5 CCDC137 SMU1 CPNE3 SUGP2 HNRNPK PGAM1 ACTB CDK8 RBM42
RAB6C PFDN2 CKAP4 DHRS7B PRPF8 KHSRP EDC4 KNOP1 CALR TKT PPM1F HDAC1 PRKDC KPNA6 RAVER1 NPEPPS RNASEH2A PNN YWHAQ NDUFS1 RCN1 MTAP PITPNA RUFY1 HSF2
NOP16 MRPS9 MYL12B PRDX3 INTS6 SSRP1 DIAPH1 ANXA6 ATP1A1 RNF10 RAB1B NOTCH2 NFRKB PRXL2A SIRPB1 CCT6A SAP18 AFDN ARID2 NUP85 ARID1A PRPSAP2 PDCD5 CLINT1 TRIM25
CDK11A HNRNPA1L3 ARPC1A EIF3D MEA1 EXOSC2 RPS17 METAP2 EEF1A1P5 EPB41L3 TBCEL ECI1 MRPS22 PIP4K2A BCCIP RALA FLNC TSC22D3 BUB1B ADH5 YARS2 MCM5 FLNB NDUFB10 EFNB1
TBCE FKBP8 CDC42EP2 COPS4 SF3B4 SUCO UBQLN4 DCUN1D5 ATP2A2 PRPSAP1 RPN1 HNRNPA2B1 VARS1 CYCS SFPQ PFN1 HSP90AB3P HNRNPCL4 CHID1 KIF4B TOMM22 GNAS MPHOSPH10 TTC1 ETFA
PA2G4 EIF5B WDR82 PRDX1 HNRNPH1 FKBP4 RPL27 TTC4 STX6 STARD3NL SEC61A2 SESN2 SCCPDH CBX5 DDI2 SNAP29 GLUD1 ABCF1 STAU1 PGK1 SLC25A13 CYC1 ACO1 RAD54L2 FASN
P4HB CNN3 EDC3 BPNT2 URB1 HNRNPD NHLRC2 RRP7BP ABHD10 TBC1D4 DSP PRDX6 SLC3A2 KIF5C RPS24 KIF5B UBE3A SUCLG1 SART3 ATXN10 DLD MRPL12 BRD3 CCNT1 SAFB
TMX2 EIF2B2 SRSF9 AGAP3 TP53 ZNF281 RAD51C COX5A PSME3 ZNF8 CKAP2 BAG6 GNPNAT1 POFUT1 BTN2A1 MCM2 SLTM SGTA HAUS7 IDH2 MICOS13 PFKM DNM1 COPS3 SMC4
SRPRA HSBP1 SLC26A11 CNOT1 MARF1 SRPK1 PSME4 CPEB4 MRPS2 SNRPA TUBB2A SOAT1 THOC3 HSPH1 GATAD2B SMARCA5 PPP2R1A TUBB4B RSL1D1 RBM27 HAUS2 PIP4K2C SEC31A TNPO1 BPTF
EMC2 C1QBP ABCF2 CLPTM1L RFC5 MIER1 ATAD3C SLC25A1 AIMP1 TMED2 POLR2A HNRNPM ZNHIT2 ELP4 PPM1G HOXD13 HNRNPUL2 TCEA1 QDPR MTFR1 CTNNB1 PSMD2 MRPS35 RSU1 RPL4
SEC61A1 ST13P5 SNAP23 SNX1 ILK WASF3 ARHGAP1 SIK2 RPS15 ITSN1 TSPYL1 ISOC1 TECR NDUFAB1 RPS3 RRM1 UBE2N GLUD2 SKP2 EPHA7 KIFBP CDCA8 RPS27 HIF1AN POMP
IARS1 FUBP1 ADGRL2 UQCRC1 NSUN2 ZC3H11B MRTFA MYH10 MTHFD1L MGRN1 RBM39 YWHAE EPS15L1 MED4 CKB WBP2 RARS1 AP3B2 DDX5 NACA LSM4 TCOF1 POLR1B RPLP2 SEPTIN9
ZMYND8 H1-0 UBXN1 NDC1 EIF6 PGP FAM162A MCAT H2AZ1 PRPF40A

Gene list: PMC9617616-ns-JN-RM-0707-22-s01.xlsx-Fig 1 AHA Vs ANL In HEK cells-Unnamed 2 EPHA3
Study: PMC9617616
